Relations of Homo sapiens NUAK2 in MSigDB transcription factor motif sets, through Pathway Commons

NUAK2 has its expression controlled by MAZ.